Phenotype: Spinal myoclonus
Species: Homo sapiens
Database: Human Phenotype Ontology gene annotations
Description: Spinal myoclonus is generally due to a tumor, infection, injury, or degenerative process of the spinal cord, and is characterized by involuntary rhythmic muscle contractions, usually at a rate of more than one per second. Myoclonus occurs synchronously in several muscles and can be increased in severity and frequency by fatigue or stress, but is usually unaffected by sensory stimuli. Spinal myoclonus ceases during sleep or anesthesia.
Identifier: HP:0010531
Parent terms: is a Myoclonus

Genes with this phenotype in their diseases (4):
- DRD2 (dopamine receptor D2): Myoclonus-dystonia syndrome (ORPHA:36899, very frequent)
- KCTD17 (potassium channel tetramerization domain containing 17): Myoclonus-dystonia syndrome (ORPHA:36899, very frequent)
- SGCE (sarcoglycan epsilon): Myoclonus-dystonia syndrome (ORPHA:36899, very frequent)
- TOR1A (torsin family 1 member A): Myoclonus-dystonia syndrome (ORPHA:36899, very frequent)
